Organism: Homo sapiens
Source: ChEA3 tissue library, osteoblast
Content: genes co-expressed with the factor in samples of this tissue

Co-expressed genes (300):
OR10R3P, GATA5, MYF5, GPR179, VGLL2, MYOD1, CYP4F32P, LA16C-349E11.1, RP11-408E5.4, AC006548.26, AC073464.11, AP000362.1, CASP1P1, CH17-60O17.1, CH17-60O17.4, CTD-2272G21.1, CTD-2526L21.2, CTD-2587H24.4, CTD-2651B20.2, DUX4L10, DUX4L11, DUX4L14, DUX4L15, ENSAP3, FAM8A3P,
FGFR1OP2P1, GAGE12C, GAGE12D, GKN3P, HBZ, HMGB1P29, IGHV3-42, IGHV3-79, IGLV3-29, IGLV7-46, KRTAP8-2P, MAGEB2, MGAT2P1, MRPL50P1, MTCO2P4, MYCLP2, NCOR1P3, OR8S21P, PPP1R26P3, PPP1R2P5, RP1-66C13.4, RP11-1149M3.2, RP11-130N24.2, RP11-16F15.4, RP11-179A10.3,
RP11-197B12.1, RP11-294C11.11, RP11-294C11.3, RP11-300I6.5, RP11-366M4.14, RP11-432M8.19, RP11-544M22.3, RP11-636N17.1, RP11-983G14.2, RP4-607J2.1, RPL7P3, RPP40P2, SSR1P2, TRBV12-2, TRIM43CP, TRIM51BP, UGT1A5, UNCX, USP17L12, USP17L21, VDAC1P12, VN1R91P, SHD, IRS4, RP6-24A23.6,
RP11-320N7.1, TNNI1, MEPE, AC006022.4, AF238380.8, FAM166AP1, FGF4, FIGLA, IL6RP1, MS4A13, OR7E83P, RP11-230C9.1, RP5-1100H13.3, RP5-831C21.1, SPIC, TRIM49D1, YY1P1, CHRND, RP1-302G2.5, F13A1, TAC3, RAPSN, C6orf15, WT1, ELAVL2,
MYMK, MYH7, KCNH2, XAGE1A, ACTC1, MYL1, ASB5, MSTN, LBX1, NCAPGP2, MYL2, L1CAM, UTF1, NPY5R, BECN2, SMYD1, POU4F1, GABRA3, BPIFA1, MYOG, MYBPC1, NKX2-1, ADGRA1, CDH15, ALPK3,
FNDC5, CIR1P2, NOP56P2, HOXB8, SOX8, HOXB6, AVPR2, PAGE2, KCNQ2, PRAME, CHRNA1, LHX6, NGFR, WNT3A, BEND4, OR2W3, MAGEB6, CDX2, EPHA7, HOXB5, DUSP9, PRRT4, TNNT2, KLHL41, SFRP5,
SGCA, UTS2R, MNX1, MYL11, CAMKV, MYO18B, ACTA1, SBK2, NKX2-4, CAV3, DUSP13B, SAGE1, MMP9, CT45A10, NRAP, RP11-775A1.2, SOX21, FOXD3, KLK8, RP11-723C11.2, HS3ST5, GZMB, FLT4, HOXB9, HOXB3,
PRR35, CKM, DUX4L13, GH2, IGHVII-65-1, FITM1, NNAT, SP9, TNFRSF13C, HMX1, XIRP2, MB, ARPP21, NES, CBFA2T3, MAPK15, TNNC1, TCF15, AMH, MYBPH, GALNT13, IGFBPL1, GATA4, MAGEA2, KLHL40,
MYO3A, JPH1, MAGEA1, CHRNG, PAGE5, ELMOD1, TRIM58, HOOK1, OLIG2, GATM, ACTB, RBFOX1, ARHGAP4, PITX3, MUSK, MYF6, VASH2, MGAT5B, CHRNA4, FXYD6, NKX3-2, FAM163B, AC079987.2, RP13-26D14.2, TRGV2,
TP73, MEGF10, RP11-551L14.8, FGFR4, PRF1, RASGRF1, EN2, MAGEA4, BMP7, TNNT3, MPO, SFTA3, LRRC17, RP1-85D24.1, LAD1, MATK, LTK, MYCL, LHX1, DOK7, DLL1, GABRQ, CHRNB1, TBX20, ILF3,
LIN28B, SMPX, COX6A2, NKAIN4, PRDM13, HAND1, QRFPR, GPC2, GBX1, FRMPD1, TMEM229A, FOLR1, CA2, IGKV1OR-2, NKX1-2, LYPD6, KCNJ4, SCGB1C1, TRDV2, BHLHE23, CARD18, GRPEL2P3, IGHV7-81, IGLC3, OR2AT2P,
OR7E163P, RP11-273P3.1, RP11-63E5.1, OR2T8, CRPP1, RP11-641A6.8, NUP210P1, RP11-169D4.4, RPL23AP28, VSIG2, TRIM55, HBB, NCAM1, MEIOB, HOXB4, RP11-415I12.2, PDX1, WNK2, CTD-2318O12.1, COBL, OR4F4, FXYD6-FXYD2, PRPH, TIE1, ST8SIA4

Transcription factor: PAX7 (paired box 7)
